Regulator (lncRNA or gene): RP11-598D14.1
Species: Homo sapiens
Database: LncTarD

Targets, other relation (2):
- IGF2BP1 (insulin like growth factor 2 mRNA binding protein 1): Hepatocellular carcinoma, interact with protein, cell proliferation(+); PMID 30718359
- STAU1 (staufen double-stranded RNA binding protein 1): Hepatocellular carcinoma, interact with protein, cell proliferation(+); PMID 30718359
